cheek
Mus musculus, Alliance of Genome Resources curated wild-type expression

Identifier: EMAPA:37451
Parent terms: part of face
Child terms with annotated genes: buccal pouch (4)
Aspect: anatomical structure

Genes expressed here (3):
- Chrng (cholinergic receptor, nicotinic, gamma polypeptide): (TS21, RT-PCR) PMID:12012784
- Chrnd (cholinergic receptor, nicotinic, delta polypeptide): (TS21, RT-PCR) PMID:12012784
- Msx1 (msh homeobox 1): (TS21, RNA in situ) PMID:7577436; (TS20, RNA in situ) PMID:7577436; 1 more

Further genes annotated to more specific terms (4):
Kif3b, Bmp7, Sostdc1, Fosl2
